olfactory lobe development
Homo sapiens, miEAA, miRPathDB GO Biological process mature

microRNAs (4):
- hsa-miR-219a-5p
- hsa-miR-4782-3p
- hsa-miR-6132
- hsa-miR-6836-5p
